BTB/POZ-like
Homo sapiens, Harmonizome dataset InterPro Predicted Protein Domain Annotations

Link: https://www.ebi.ac.uk/interpro/entry/IPR000210
Set type: protein domain
Association: protein-protein domain associations by sequence similarity to domain signatures
Measurement: association by computational motif search

Genes (180):
KLHL29, KCNG4, SPOPL, KLHL4, ZBTB2, KCNA6, KCNC1, KCNA5, BCL6B, KCNA1, BACH1, KBTBD13, KCNC4, KLHL21, BTBD3, KBTBD4, SPOP, KCTD10, BTBD8, KLHL18, LGALS3BP, KCTD9, ZBTB43, ZBTB14, ZBTB46,
KCNB2, ZBTB10, KLHL5, GZF1, KCND2, ZBTB24, KCNC2, KCTD12, KCNG2, ZBTB12, BTBD9, KBTBD3, ZBTB48, ZBTB32, TNFAIP1, KCNG3, SHKBP1, KLHL25, BTBD18, KBTBD7, ZBTB49, KLHL22, KCTD3, RHOBTB1, ZBTB9,
KCNA7, ZBTB5, KCTD5, ZBTB6, KCNS1, ABTB1, KCNC3, KCTD17, KLHL27, KLHL20, KLHL36, PATZ1, ZBTB11, KCNF1, ZBTB38, ZBTB16, ZBTB7B, KCNS3, ZBTB39, KLHL10, ARMC5, BCL6, NACC1, ABTB3, KLHL6,
KLHL38, ZBTB37, ZBTB35, KLHL1, LZTR1, KCTD13, KCTD2, KCTD8, ZBTB20, KCNA3, KLHL3, KLHL8, KLHL28, KLHL32, KBTBD8, ZBTB3, IBTK, ZBTB47, HIC1, KCNA2, KCNA10, IVNS1ABP, RHOBTB2, KCTD4, KLHL41,
ZBTB40, SLX4, KCNB1, KLHL2, GAN, KCNG1, ZBTB8B, KLHL35, KLHL42, KCTD18, KLHL31, KLHL17, ZBTB25, KBTBD6, KCND1, ANKFY1, BTBD17, RCBTB2, KBTBD2, KLHL7, KBTBD11, KCNS2, KCTD20, KLHL14, BTBD19,
ZBTB8A, KLHL13, BACH2, ZBTB18, ZBTB4, KLHL30, ENC1, ZBTB22, KCTD14, ZBTB26, BTBD6, KBTBD12, ZBTB33, KLHL40, KCTD21, KCNA4, BTBD2, MYNN, ABTB2, KCTD6, KCNV1, ZBTB1, KLHL9, KLHL12, ZBTB45,
GMCL1, ZBTB7C, KCTD16, KLHL11, KLHL34, ZBTB44, HIC2, KCTD1, ZBTB42, KCND3, ZBTB21, RHOBTB3, PHOSPHO2-KLHL23, KLHL24, BTBD7, KCTD15, BTBD10, RCBTB1, KCTD7, KEAP1, ZBTB7A, KCNRG, ZBTB34, CCIN, KLHL26,
BTBD1, ZBTB17, KLHL15, NACC2, ZBTB41
